Set: JQ006 (MSH2)
Species: Homo sapiens
Database: Harmonizome dataset NURSA Protein Complexes
Set type: protein complex
Association: protein-protein complex associations by identification of protein in complex recovered using IP-MS
Measurement: protein complex by immuno-precipitation followed by mass spectrometry

Genes (235):
RPL7, RPS7, FBL, PARP1, LARP7, DIDO1, PRO0628, ANXA1, GTF2I, EXOSC2, HNRNPA1, ELAVL1, YWHAB, NUCLEOLIN, RPL10A, ACTB, AOPEP, KANK2, DSP, ALYREF, HNRNPR, CHD4, COPZ1, TOP2A, S100A7,
ARFGEF2, RPS6, DENND4B, EZR, SNRPA, DDX21, POLR1A, RPL21, POLR1C, MSH6, SMARCA4, ALDOA, HSPB1, SFPQ, ERICH3, RPL19, PPP1R12A, LDHA, EEF2, SRPK2, UBA1, ILF2, API5, HNRNPU, TARDBP,
FAM120A, SMN2, HNRNPM, LMNA, RBBP4, DDX17, SLTM, PTBP1, ZFR, RFC1, PURB, HNRNPUL2, TUBB6, NDRG1, HNRNPD, RFC4, NOP56, SRSF3, RPL18, RPS8, YBX1, UPF1, LARP1, MOV10, YBX3,
SNRPA1, AKAP8, ARHGEF2, PABPC1, GEMIN4, DDX5, PUF60, GEMIN5, RALY, FEN1, RFC5, PRPF8, AKAP8L, TUBA3E, CDC5L, HSPA5, MKI67, WDR33, KIF23, FLNA, ANXA5, NCBP1, HNRNPUL1, HNRNPA2B1, SRRT,
NUMA1, EIF4H, ZC3H18, HSPD1, RPS3, ANKRD62, RPS4Y1, ACTC1, RPL11, EEF1A1, RBM14, HSPA8, RPL6, PRKDC, DKC1, NHP2, WTAP, HSP90B1, CCT7, SF3B3, SMN1, RPRD2, SF3B2, SNRNP200, PCBP1,
PABPC4, MATR3, EIF2S1, MAP7, HNRNPH2, NEFM, ISY1, TKT, EPRS1, C4B, RBM19, RPLP0, ZC3HAV1, RFC2, NKX1-1, HSPA1L, ZNF326, RPL4, SET, TUBB, EXOSC6, CCAR2, TUBA1B, PRDX2, RBMXL1,
HCFC1, RACGAP1, DDX50, PANK4, NES, PSME3, EEF1D, HNRNPK, HNRNPA0, LDHB, PRPF19, ANXA2, SARNP, ATR, RPL14, FUBP1, RPL7A, VARS1, GPI, LOC344382, HSPA6, PRDX1, CAD, SIN3A, HNRNPAB,
RPL17P39, TCOF1, HSPA1B, RBMX, SYNCRIP, KHDRBS1, DDX20, HSP90AA1, BCL7C, PCMTD1, FIP1L1, TPI1, MTREX, H1-1, DDX52, CNOT3, SF3A1, SSB, RPL8, VIM, FTH1, RAN, RPS2, U2AF1, PCBP2,
SEPTIN2, STRAP, ILF3, HSP90AB1, HSPA9, DHX9, EIF4A3, ARFGEF1, CCT8, PM20D2, RPS3A, IREB2, MSH2, WDR5, LARP1B, SLC2A5, WDFY4, NACA, DDB1, RPL13A, CPSF1, RPL10, OTUD4, SRSF7, NOLC1,
TOP2B, RBM39, HNRNPC, RPL3, SMARCC2, TOP1, IGF2BP3, SCAF11, RBM25, PDCD10
